# Protein Lipidation (GO:0006497)

Organism: Homo sapiens
Source: Enrichr library GO Biological Process 2026
Set type: genes annotated to a Gene Ontology biological process
Resource: http://www.geneontology.org/

Genes (16):
- ZDHHC5 (zDHHC palmitoyltransferase 5)
- ATG16L1 (autophagy related 16 like 1)
- ZDHHC7 (zDHHC palmitoyltransferase 7)
- GPLD1 (glycosylphosphatidylinositol specific phospholipase D1)
- ACBD6 (acyl-CoA binding domain containing 6)
- SELENOK (selenoprotein K)
- PORCN (porcupine O-acyltransferase)
- ZDHHC23 (zDHHC palmitoyltransferase 23)
- ALOX12B (arachidonate 12-lipoxygenase, 12R type)
- ZDHHC22 (zDHHC palmitoyltransferase 22)
- GLUL (glutamate-ammonia ligase)
- UGCG (UDP-glucose ceramide glucosyltransferase)
- ZDHHC17 (zDHHC palmitoyltransferase 17)
- ATG7 (autophagy related 7)
- NMT1 (N-myristoyltransferase 1)
- ZDHHC3 (zDHHC palmitoyltransferase 3)
